microRNA set: renal absorption (GO:0070293)
Species: Homo sapiens
Database: miEAA, GO Annotations indirect mature

microRNAs (111):
- hsa-let-7b-5p
- hsa-let-7e-5p
- hsa-miR-1200
- hsa-miR-122-5p
- hsa-miR-1249-5p
- hsa-miR-125a-3p
- hsa-miR-1285-3p
- hsa-miR-1296-3p
- hsa-miR-1321
- hsa-miR-1324
- hsa-miR-133a-3p
- hsa-miR-155-5p
- hsa-miR-1587
- hsa-miR-1827
- hsa-miR-1910-3p
- hsa-miR-2110
- hsa-miR-224-3p
- hsa-miR-2467-3p
- hsa-miR-3125
- hsa-miR-3144-5p
- hsa-miR-3150b-3p
- hsa-miR-3158-5p
- hsa-miR-3166
- hsa-miR-3187-5p
- hsa-miR-3191-3p
- hsa-miR-330-3p
- hsa-miR-335-5p
- hsa-miR-3612
- hsa-miR-3620-5p
- hsa-miR-3677-5p
- hsa-miR-378a-5p
- hsa-miR-378g
- hsa-miR-3916
- hsa-miR-3926
- hsa-miR-3928-3p
- hsa-miR-3934-5p
- hsa-miR-423-5p
- hsa-miR-4271
- hsa-miR-4276
- hsa-miR-4316
- hsa-miR-4324
- hsa-miR-4421
- hsa-miR-4481
- hsa-miR-4487
- hsa-miR-4492
- hsa-miR-4495
- hsa-miR-4498
- hsa-miR-4510
- hsa-miR-4514
- hsa-miR-4649-3p
- hsa-miR-4652-5p
- hsa-miR-4656
- hsa-miR-4668-5p
- hsa-miR-4675
- hsa-miR-4689
- hsa-miR-4692
- hsa-miR-4694-3p
- hsa-miR-4710
- hsa-miR-4717-5p
- hsa-miR-4725-3p
- hsa-miR-4739
- hsa-miR-4741
- hsa-miR-4745-5p
- hsa-miR-4756-5p
- hsa-miR-4779
- hsa-miR-4784
- hsa-miR-4797-5p
- hsa-miR-491-5p
- hsa-miR-5001-5p
- hsa-miR-5007-5p
- hsa-miR-5008-5p
- hsa-miR-5189-5p
- hsa-miR-5190
- hsa-miR-522-3p
- hsa-miR-544b
- hsa-miR-548s
- hsa-miR-5693
- hsa-miR-5699-3p
- hsa-miR-6089
- hsa-miR-612
- hsa-miR-6127
- hsa-miR-6129
- hsa-miR-6130
- hsa-miR-6133
- hsa-miR-640
- hsa-miR-650
- hsa-miR-6511a-5p
- hsa-miR-6511b-5p
- hsa-miR-6758-5p
- hsa-miR-6780b-5p
- hsa-miR-6787-3p
- hsa-miR-6790-3p
- hsa-miR-6797-5p
- hsa-miR-6810-5p
- hsa-miR-6811-5p
- hsa-miR-6821-3p
- hsa-miR-6829-5p
- hsa-miR-6838-3p
- hsa-miR-6856-5p
- hsa-miR-6858-5p
- hsa-miR-6859-5p
- hsa-miR-6860
- hsa-miR-759
- hsa-miR-762
- hsa-miR-764
- hsa-miR-765
- hsa-miR-7706
- hsa-miR-877-3p
- hsa-miR-92a-3p
- hsa-miR-939-3p
- hsa-miR-98-5p
